Organism: Mus musculus
Source: Rat Genome Database disease ontology annotations
Evidence codes: IMP mutant phenotype; ISO sequence orthology

Genes annotated directly (1):
- Slc2a1 (solute carrier family 2 (facilitated glucose transporter), member 1): IMP PMID:22683290; ISO from CTD PMID:10980529; ISO from ClinVar PMID:10980529; 3 more

Further genes annotated to more specific terms (1):
- Tbc1d24 (TBC1 domain family, member 24)

Disease: glucose transporter type 1 deficiency syndrome
A glucose metabolism disease characterized by deficient glucose transport over the blood-brain barrier and reduced glucose availability in the central nervous system that has material basis in mutation in the SLC2A1 gene on chromosome 1p34.2.
Identifier: DOID:0070560
Synonyms: Glucose transport defect, blood-brain barrier; glucose transporter protein syndrome; Glucose transporter type1 (GLUT-1) deficiency; GLUT1 deficiency syndrome; GLUT1DS; PROGRESSIVE EXTRAPYRAMIDAL MOVEMENT DISORDER
Parent terms: is a autosomal genetic disease; is a syndrome; is a glucose metabolism disease
Child terms with annotated genes: glucose transporter type 1 deficiency syndrome 1 (1); dystonia 9 (1); glucose transporter type 1 deficiency syndrome 2 (2)
